Organism: Homo sapiens
Source: Rat Genome Database disease ontology annotations
Evidence codes: IAGP association of genotype and phenotype

Genes annotated directly (1):
- FOXRED1 (FAD dependent oxidoreductase domain containing 1): IAGP from OMIM; IAGP from ClinVar PMID:16199547; IAGP from ClinVar PMID:20818383; 4 more

Disease: nuclear type mitochondrial complex I deficiency 19
A nuclear type mitochondrial complex I deficiency that has material basis in homozygous or compound heterozygous mutation in the FOXRED1 gene on chromosome 11q24.2.
Identifier: DOID:0112085
Synonyms: FOXRED1-RELATED CONDITION; FOXRED1-RELATED DISORDERS; MC1DN19
Parent terms: is a autosomal recessive disease; is a nuclear type mitochondrial complex I deficiency
